Set: EGR1 (part 2 of 4)
Species: Homo sapiens
Database: Harmonizome dataset ENCODE Transcription Factor Targets
Description: early growth response 1. The protein encoded by this gene belongs to the EGR family of C2H2-type zinc-finger proteins. It is a nuclear protein and functions as a transcriptional regulator. The products of target genes it activates are required for differentitation and mitogenesis. Studies suggest this is a cancer suppressor gene. [provided by RefSeq, Dec 2014] (NCBI Entrez Gene Database, 1958)
Link: http://www.ncbi.nlm.nih.gov/gene/1958
Set type: transcription factor
Association: target gene-transcription factor associations by binding of transcription factor near transcription start site of gene
Measurement: transcription factor DNA-binding by ChIP-seq

Genes, continued:
SUPT20H, LOC728323, PRRC1, SOX13, DYDC2, RIMS1, MS4A1, BIN2, IRF7, CLPP, GABRB3, EXD3, CCDC88B, SACK1E, B4GALNT1, SREBF1, SCP2, KLF12, TIFA, PPP3CC, PLS3, GSTM3, SOX30, PPFIA1, CDH1,
BCL6, APBB3, PFAS, ELP3, C18ORF21, GMPPB, AGAP3, POU2F3, SPTLC1, LOC646762, FKBP15, NOM1, HENMT1, SAMD4B, TRIR, HRAS, KLF10, SIRT6, PVT1, THOC2, LSM4, BAZ1A, RGS17, SEPTIN3, PRAC1,
C8G, PARP11, IER3, ILKAP, PHKG2, SIVA1, MRPL37, MIR3615, ANKMY2, SLC31A2, BTG4, CCNA1, GRIN1, FRMD8, IL17RA, MIR3939, DECR1, LMAN2L, PYGO2, LRWD1, PACS1, PIGB, GMPPA, GOLT1A, PDK3,
CREBRF, SNORD74, CAMKMT, CELA2A, AP2S1, EDEM1, MYADM, LSM14B, FAM167A, ARID3B, CHAF1B, HOXC11, ZNRD2, APOC1P1, NELFCD, POLA2, JADE3, SMAD5, STAG1, B4GALT2, CCNB2, DMRTA1, HOXB2, AGPS, G6PD,
TBC1D9B, ARHGAP44, ASPHD2, MIR1181, NPM3, PPP2R3A, LINC00494, HPCAL4, STX7, MYSM1, TAF15, PPTC7, ABCA1, SYTL2, TGIF2-RAB5IF, BMP6, ADSL, RIT1, FLVCR2, CBFA2T3, LINC02908, LINC00518, MGAT4A, NDE1, EFNA5,
SLC1A6, TEC, DENND2B, SLC22A4, ARL3, SYBU, SPEF2, CDKN2A, SPSB1, COX8A, PRR29, SFT2D2, KDM4A, ADGB, CIDEC, NIM1K, SLC30A10, LBH, NPNT, TIMM29, CDO1, HPSE2, GUSBP1, VPS26C, FKBP1A,
RANGAP1, ANKS1A, SNRPD2, PNO1, KLC2, PDCD5, GBA2, IBTK, SMARCA4, SNORA16A, CBR4, GUSB, SOX2, TEDC1, MPST, DCLK1, MIR648, FURIN, BZW2, MIR3175, SMAD4, EDARADD, ESS2, TCF25, BPTF,
ARID3C, THPO, DMRT2, RAB11FIP5, ERLIN2, LOC100130700, TAOK3, CLASP2, MOB3C, PPIL4, RUNX1, EGR2, GLRX, GIPR, RBBP7, IL2RG, CHEK2, ERMARD, LOC100129917, CHD1L, NAA15, MIR4442, CD79B, PCLAF, IRS1,
MRGPRG, ISG20, CTDP1, ADAM8, PIMREG, PAX7, SIGLEC17P, KIF2C, ANKRD42, OPLAH, MED18, SLC35B2, SEMA4B, ASAP1, LOC339529, MIR4470, MFSD6L, ATL2, IL11RA, STAU2, SOBP, NEURL1B, KCNA3, PCMTD1, TAF10,
NOG, MORN4, KIAA0753, LOC642852, PASD1, SHMT1, RCOR2, ARB2BP, MRPS17, ACP5, RPS6KC1, NARS1, MKLN1, OXGR1, FOXA1, IL18RAP, SLC67A1-AS, APPL1, SPMIP3, ETHE1, ANKEF1, CARM1, ORC2, L1TD1, ESCO1,
CLN6, APBB1, BAG3, MFSD11, PIGY, BAG4, SUV39H1, BTN3A1, DDX46, CCL25, DIRAS3, ITPR1, ELAPOR1, CSRP1, METTL6, CDKN3, STX11, HYAL3, ATP6V1D, CNEP1R1, MCM4, PARK7, RUNDC3A, DHRS7B, NBR1,
ATP6V0B, BHLHA15, COQ10A, DHX35, HJV, HACD2, MACROD1, GSR, FTCD, SPMIP5, HSPA12B, TIGAR, MIR4747, RPRD2, NCAPG, SIMC1, SLC36A1, SND1-IT1, IDE, MIR4322, SIX1, TENT4B, LRRC25, CCRL2, HTT,
SH3BGRL3, RBPMS, ELMOD2, DXO, CDC123, LRR1, CHTF8, DPP7, MAP3K5, DONSON, PBLD, IL10, BMP2K, HYI, ASB8, DNAJC28, MTMR10, INAVA, ECD, CRAT, NID2, FADD, SHF, FGF11, LOC399815,
LOC644961, SIX2, ATP5F1E, TBC1D4, RNF217-AS1, KLLN, PIWIL4, SNORA50C, LOC100505666, NOL4L, HDAC7, BBIP1, LRRC24, CKAP2L, MIR196A2, MRPL10, MIB1, PCGF2, MAPKAPK5, H4C3, FGF17, NXPH1, LOC100126784, MGC2889, CHPF2,
CENPW, SMARCA2, CYB561D1, MED27, STAU1, CDC42EP1, SNORD77, LOXL3, LOC729506, CDC7, CES2, NCK1, SMC4, MPP3, NRG2, RAB11FIP2, ERGIC2, ESPNL, PITPNB, NDUFA8, ATP1A1-AS1, TMT1A, PTBP2, GOLGA1, POGZ,
TATDN2, ALX1, CLIC4, MTMR8, SUGP1, SDHAF1, GPR176, MIR4738, SIDT2, HSF2, KXD1, FNDC4, SUPT16H, CFAP418, PLA2G6, BSCL2, MTF1, CYBA, CEP290, MYH14, L3MBTL4, EXOC2, BRD3OS, DAND5, PCOTH,
SERPINI1, TGS1, RNF169, FBN2, MIR200A, H1-3, OSTM1, POC1B-GALNT4, COA6, PHF21A, ATP7B, CAPNS1, MAP4K4, PCGF6, GADD45B, ADCY3, TFIP11, LY9, MIR4687, SEC22A, ARHGAP1, ARL10, SUGT1P3, SLK, NKIRAS2,
KLHL13, RINT1, NEUROD1, C6orf132, PITPNM2, MAP1A, CYP2D6, SOD2, DGKE, KRABD3, SRCAP, MIR2277, LOC145845, MRPL13, CDK5R1, PJA1, SRP9, TEX10, GSN, SASH1, HMGB1, ATM, CBX4, B3GNT7, CUL1,
CATSPER1, GPS1, KLK7, CEACAM3, RRBP1, SDK2, ECHDC1, OAS3, RPRML, MSL3, PARP4, NAP1L4, P4HA3, G6PC3, ESD, FAAH2, CPO, RNF214, SRSF9, ARMC8, HOTAIRM1, LARS2, CHCHD6, FTCDNL1, EIF4G3,
DOHH, SLC35D1, SLC6A1, NFASC, FOXJ1, STK24, RBM20, EPHA10, ST6GALNAC3, GRB10, FLII, CDKL4, CD164L2, HMBOX1, SASH3, IL15RA, SLC5A6, IDI1, GTF2E2, MOK, HSP90B1, RUFY2, PCGF3, LRRFIP2, PDZRN3,
GSTM4, ABL1, NEU2, SLC20A1, PTPRZ1, PI4K2B, CD320, S1PR5, GPR88, E2F4, SLC22A5, COL2A1, METTL16, FTH1, RBM26-AS1, PSMB5, AGGF1, FUZ, LOC284837, RBM38, LY6E-DT, DDX42, LYRM7, MTMR7, POLR1B,
SLX4IP, PLSCR2, PDE9A, UQCC5, ECE2, TBC1D12, FAM86DP, TIGD2, CRYBB1, ATP5PD, SCLT1, TCEAL8, NKX6-1, DPH1, ALDH18A1, FBXL14, RAD54L, DUS2, FAM111A, HNRNPUL2, FANCE, RPL27, RBMS3, SFXN3, RGS10,
AXDND1, MIR663B, DHX30, OS9, LHFPL2, GXYLT2, POLB, ARHGEF10L, HSD52, MRPL48, NCKAP5L, RUNX3, HDAC1, PRCC, PCNA-AS1, MRGPRG-AS1, MIR4681, ITGA4, NUMA1, LOC441601, PTHLH, METTL18, CHRD, SETD9, ERI1,
TCF15, SMIM5, MRPS14, SNAPC2, DDIAS, HLA-E, CASP7, LMLN, PIKFYVE, ARHGAP22, DENND10, RASGRP2, PGAM1, TBPL1, HNRNPH1, PRRT4, KLK1, ARHGAP31, RAB35, DDX12P, LOC100289511, EEIG1, CCNYL1, PAPOLG, PHKB,
MGRN1, NOP53, SNRPE, PRPSAP2, RECQL, PDHX, PRMT5, H3C15, SIX5, MIB2, ACTRT3, ANXA5, SDHB, SNX14, TASOR2, IFT88, HABP4, EEF1AKMT2, GTPBP3, RNASEH2C, RNF187, NSMAF, BRI3BP, EFNA4, COA8,
SLC8B1, SPOPL, LEKR1, KNDC1, PPP1R14C, HS6ST1, F7, HMGCS1, DDIT3, SLC35B3, NEK7, ARL5B, STXBP2, RNF157, ANKRD27, MIR33B, MVD, PITX3, PPA1, ARMC10, PEX12, CRYZ, MED30, HDLBP, PLEKHA4,
ADRA2C, MYCN, DOK1, SHISA8, CBX7, CT62, PFKL, LSM5, MIR3185, HES7, DUSP4, MTNAP1, PSEN2, SMAD3, MLEC, RPL18, CAPN5, PGBD4, GALR1, RMND1, PUSL1, MIR200B, GNAZ, XTBD1, RCE1,
PNPLA3, SLC2A6, EPB41L4A, KMT5B, FEM1B, CCDC178, CHRM1, IPO9, SRM, FADS6, N4BP2L2, LANCL1, PBXIP1, HSD17B10, COTL1, BMI1, H4C6, GABPB1, KDM6A, RPP25L, NCBP3, CCT7, PPFIBP2, MCTS1, CAB39,
MIR3202-2, CLINT1, CENPM, HELZ, TAOK2, MIR148A, ATG101, MIR1470, DYRK1A, ETV2, MOSPD1, EMX1, RPP38, ACOT9, IFI30, MED31, BLTP2, ARHGAP45, HCFC1R1, KRT12, PTGDR2, ESPN, RPA1, KLHL4, DSE,
S1PR1, HEMGN, CBLN1, CA5B, HOMER3, CARMIL3, DIXDC1, RAB33B, CORO7-PAM16, RNF2, MTRF1L, F2RL1, BORCS8, JTB, PIP4K2C, SMIM15, MRPL55, HPGD, EPS8, RPN2, ARRDC4, ANKRD34A, C11orf24, CSKMT, ODR4,
ATP6V1C1, GBP3, CEP83, CFAP73, HEY2, RELB, S100PBP, RPS14, LRBA, RNF168, SLCO2A1, NEUROG3, ANKRD63, FLOT2, ACVR2B, FOXRED1, CLNS1A, CALB1, SF3A1, LOC100506207, EGFEM1P, BEND5, LOC100287042, ERCC6L2-AS1, KCNIP2,
HSD17B1, PHF8, FTL, PFN2, RER1, MRM1, CPD, POPDC3, MIR4733, NEUROG1, DLEU2, SEPTIN6, PDCD1, CDC45, KBTBD4, GPATCH8, GNB1, RIBC1, SDC1, INKA1, PRKAG1, GSDMB, CRABP2, KRTCAP3, FBXW8,
NDOR1, CSNK1E, CITED4, EPB41L4A-AS1, PPP3CB, SACK1D, EPAS1, ERAP2, GINM1, ADAMTS10, MYCL, ANKRD40, SLC25A51, FAM131C, FOXD3, DUSP16, LOC100129620, CUEDC2, RRP1, TMEM267, SMG7, SNORA48, FBXO31, ENTPD7, FBXL12,
PRDX3, NPL, POC1B, SFSWAP, FLNA, RANBP10, CCDC7, POM121L4P, MKI67, CAND1, MGAT1, CASTOR3P, MIR4632, OLIG1, HSD11B2, SMC3, SLCO4A1, SMO, KCNB2, LOC100506368, DDB1, TAF1C, DCAF16, NTRK1, PDE4C,
SRRM3, EGFL7, SLC9A1, MAPKBP1, CETN4P, ATP1B2, PDHB, ST3GAL4, DCP1B, SMAD1, SMURF2, MAP1LC3B, CATSPER2P1, SLC4A3, FBXO11, GALE, GATA1, LOC100506804, RGS14, RNF123, ABCB10, GLMN, CTCFL, LIN37, MIR662,
PLEKHH1, EIF4EBP2, SYMPK, TAF1D, ME2, NXN, JAGN1, FLJ33534, PKN1, COMTD1, COPS7B, PRTG, LMNB2, SLC12A9, EPCAM, TFAP2E, SFT2D3, MYCBPAP, CFLAR, MAP3K7, RPS11, CFAP77, AP2A1, CKLF, MIR4736,
PEX13, NEK8, PCBP1, P2RX5-TAX1BP3, FAF1, PDCL3, NRAS, CDCA3, FN3KRP, COL1A2, MBOAT2, COIL, OPRD1, BLOC1S4, STEAP2, DYNLRB1, GPKOW, MIR193A, CCT3, LOC100287944, KDSR, SLC25A17, SORBS1, FSD1L, CLIC6,
RRP7A, RPLP2, CEP295, EMC9, NFATC2, BLM, LAMA1, CCDC83, KTN1, ACO1, SNRPG, SLC2A10, MIR182, NQO1, NDRG2, NAPEPLD, ERLIN1, MIR1908, CD81, ECHDC2, AARSD1, METAP2, PSPH, DDOST, LYRM9,
NXPH4, INTS11, SLC25A5, ANKHD1-EIF4EBP3, SMC6, CHD1, LYRM4, MIR143, COASY, RPL23A, DTNBP1, MAFF, MRC2, NCAPG2, PCED1A, KCNA7, NAPG, PLPP4, AUP1, MSC, PDXDC2P-NPIPB14P, ENO3, PSD4, GLA, FBXL5,
GFRA3, CCDC62, HPS3, PEX11B, AFAP1, KAT6B, TLCD3B, DPYSL5, FBN3, CISD1, KLHL10, EP400, ARL14EP, GET4, KMT2C, FRMPD1, LATS1, NOD1, DDX56, MIR202, FCRLA, SNHG7, PALS1, SZRD1, MEIS1,
DCXR, CNOT8, FAS-AS1, PDGFC, GP6, ITGA2, ACP2, ATG13, PIK3R3, JMJD4, MYL12B, GRM8, BCS1L, FAM78A, MIR4258, MADCAM1, FBL, GYS1, LHX1, AFAP1L1, CERKL, MEX3A, PABPC1L, RAB28, RPRD1B,
IDH1, HSPE1, RIDA, FAM91A1, NOL6, KIAA0319, NDUFAF5, SIK2, PTGES, SAFB, NUDT12, DDX1, MAPK11, SAR1A, ANKRD13B, MACIR, SYCP2L, SCAP, CMC4, ATOSB, MGAT3, GTF2A2, ERLEC1, GDPD3, P2RX5,
DHRS12, HOXC12, PRUNE1, GUCD1, RHEX, CDC42EP4, CIB2, SYDE2, MICAL1, CACUL1, LRRC8C-DT, BLOC1S5, TCP11, MCM8, PYY, MIR4323, DCAF13, THRB, R3HCC1, ITGA5, FANCB, PFKM, TAF3, IGF2BP3, ATP8A1,
METTL8, MST1P2, MMADHC, HSPA14, SNX13, PACS2, CPPED1, SCAMP1, SRSF10, DCAF6, SOX12, NRSN2, ARFGAP2, MIR4658, NCOA3, ETV7, FLNC, AMZ2P1, RNF208, SH3BP2, NKTR, SEC24B-AS1, AP4B1, SVIP, SLC19A2,
MUC17, HEYL, MIR3687-1, KDM4C, PIDD1, PMPCA, C9orf72, PARP12, CCL24, FHIP2B, BORCS7-ASMT, SENP2, DNAJB5, PRPF40A, PIP4K2B, PSMC5, EME1, EIF5A, TCP1, CASP9, MIR4521, ISY1-RAB43, C2CD2, CALR, SNX11,
ASS1, SFR1, PRPF4, RPUSD4, MPC2, CASZ1, FAM162B, ERBB3, PDF, PDGFB, LOC100287015, PLIN5, KLHL5, SMCO4, OTULINL, ARHGAP33, DUSP7, M6PR, MIR25, DOCK9, NFIC, ADAMTS9, ASAP3, LRRC23, RND2,
PDE12, SH3RF3, GOLGA8B, ASL, SLC36A4, SETD3, BRD10, B4GALT5, DEAF1, NKAIN4, EMC1, PPIL3, RNF32-DT, MELK, GPX4, CCP110, KLC1, CHLSN, BRME1, CD247, LOC100268168, AGO3, H6PD, OXLD1, C1QL2,
EXD2, CDKN2AIP, DPH6, MIA-RAB4B, EAPP, POMGNT2, ADAMTS14, GANC, CPSF2, AGAP1, ST3GAL3, SEC24C, SNORD50B, MGME1, PVRIG, ARPC1A, CPNE1, MIR4646, ARID2, BKGD, RPS10, SPNS1, MIR3153, PEAK1, KLHL30,
H1-5, RBM17, TEAD1, EDIL3, RBM22, MEF2D, TDP2, APH1A, USF3, CASK, PARD6A, GOLM2, ANKLE1, ASAP2, LPCAT4, SPATA33, DBT, CTSD, NCLN, HOXB9, SLC5A3, CYBRD1, CHRND, LTBP3, BCL3,
CYREN, MARVELD1, EIF2B1, SNUPN, CORO2A, LTBP4, GCLC, IKBKG, FBLN2, ATXN2, BSDC1, FIMP1, AFG1L, STARD9, BCAS4, MED15, LMTK3, SEC11C, MRPL12, SLC6A4, INCA1, PSMD11, NANS, SLC7A5P1, STRAP,
LRCH3, STOML1, PIBF1, GRK4, ARHGDIG, FGFR4, PSME3, SLC13A3, ARID3A, MIR3190, NARS2, DPAGT1, NUDT19, RNF39, CPNE8, TEAD2, KCNK15, PTS, CRISPLD2, MBIP, ODAD1, TERF2IP, ARPC3, HARS2, CLEC2B,
SF3B4, C4orf46, ARHGAP17, TAF8, PPM1M, MIR155HG, ACTR5, MBD3, MIR22HG, LAS1L, AKAP8, IFITM1, MTMR1, FOXN4, KCNC4, CNP, ASPDH, NUDT16L2P, KRT17, ATG2B, MSLN, COPRS, CPSF4, SWAP70, STXBP6,
AARS2, PATZ1, RAB29, QPRT, STX8, MIR3648-1, SNORD43, TDG, IFITM3, LOC100128398, MTX3, HIC2, ENTR1, C6orf62, DLX1, THBS1, H3C12, LAMTOR3, MPND, GCH1, TEX9, THRAP3, RPL28, CBLN3, HERC4,
PTEN, MAPRE1, SULT2B1, DOK4, ABHD14A, KIAA1549, PCSK6, PLEKHO1, MTHFD2, LKAAEAR1, PMF1, ESRP2, CHST9, MASTL, MIR4519, SPTY2D1, PSMA5, ABCD1, ATXN10, DEF6, LMBRD1, HDAC6, CUL9, NAA16, MARCHF10,
CLDN7, RPS19, MIR3150A, SMIM24, KLHL32, EVX2, RPL13, PCBP2, METTL23, CCDC40, C6orf52, LOC400548, PPP4R3A, C2orf15, FMNL1, SUSD1, MIR99B, HLX, GJA4, ADGRV1, ASPM, RASA1, KYAT3, EIF1, KDM6B,
POP7, SPCS3, IGBP1, BEND3, CPEB2, CRX, CNTNAP2, NOLC1, HBS1L, MAGT1, SMARCAD1, LOC100507351, NFATC4, PLEKHF1, MMUT, TBR1, REXO4, PRMT9, SCO1, MAP3K1, SEZ6L2, KCNH2, KLF8, HIBADH, H2BC4,
RAB14, GALNT2, GSK3B, BLNK, PDK1, GKAP1, CPT2, HSD17B4, H2AC4, DCPS, AFG3L2, SRC, GGA2, RNMT, LYPD4, DIAPH1, HNRNPF, CHD8, LOC153684, NUS1, ING5, BYSL, ATP5MC3, PER2, RAF1,
AGPAT5, CFAP20, GDI2, C1orf159, CRTC1, PEMT, S100A16, ALDH4A1, DNAJC25-GNG10, POTEF, IFT74, PRKCZ, DNAJB8-AS1, CNPY4, SH2D3A, CEP97, POLDIP2, CKLF-CMTM1, IGSF3, LOC729609, RAB17, SHLD1, LCK, IL9R, CACYBP,
SLC38A10, KLHL2, CLEC11A, NIPA1, LOC100288069, SNRNP48, LOC284395, HDGF, SLC35D3, LPXN, KCTD3, RSPRY1, FANCG, BZW1, KLHL25, ACAP2, RGMB, PCSK1, RABGAP1L, ARRDC3, HIPK3, GYPC, BSN-DT, FAM43B, NCAPD3,
MBLAC2, PSME4, EIF5B, SNX6, COX6A1, OPHN1, PKP2, LOC727710, DLD, DGAT2, RYR3, GTF2A1, NEURL2, CROCCP2, CENPQ, GNG8, FLT3LG, RRM1, JAG2, EP300, LHX6, H3C7, KCNQ3, SLC25A36, FOXN3,
PIP5KL1, EIF2B3, DUSP12, ARHGAP5-AS1, SDC3, BAP1, GPN3, SORCS3, EDEM2, BLOC1S1, PALM3, PREB, GDF1, IL11, FLJ13224, MGC72080, CNKSR1, PSMD14, SLC19A1, KCNN1, BTBD8, MAP4, SCN1B, KHDC4, ANKLE2,
PGGHG, RUFY3, MYO18A, CCDC57, QTRT1, H2AC13, BEX4, PRKCE, SNX8, ADGRG7, C1RL-AS1, IQCH, CSTF3, FKBP5, AP3S1, GPR63, RSBN1L, PARP14, IFT172, ING1, GIN1, GJC1, RCAN3, DMC1, FERMT2,
TDRP, ARPC4-TTLL3, MDGA2, ETS2, KIF20B, CROCC, MALT1, C12orf42, CTBS, BCL9L, SIPA1L3, THSD1P1, S100A2, ARPC5L, SCRN3, N4BP3, MED13L, SLC35G6, MON1B, HTR1B, HUS1, CLPS, CD79A, RBAK, LYPD6B,
CDT1, MIR4784, NPHP3-AS1, POTEKP, RAD18, MIR1229, GAD1, CIMIP5, DNAJA1, CRYL1, PAWR, LOC100506469, CDC40, GRTP1, C10orf53, PCYOX1, SLC39A1, ADAMTSL4, INSIG2, GPHN, NKRF, DCAF7, ADORA3, DMBX1, POLR2M,
SLC4A1, OSBPL1A, ACTL10, HES6, IRF3, SART3, GTF3C6, SERPING1, STT3B, CCZ1B, PRR14, MFSD6, PBX3, SYNE2, MIR4757, EPHB3, GID8, MIR1976, ACVR2A, DCAF11, INTS9, ACTMAP, HARBI1, MBP, MAN2A1,
FSD1, RAB3IL1, BBS4, CIBAR1-DT, SMIM12, ST6GALNAC6, HBA1, RAC1, MAPK8IP2, LRRC14, MYADML2, SOHLH1, HTT-AS, SNORD48, DTX4, SYPL2, MTRFR, CMTM7, CTSO, NPC1, EXOSC9, CTBP1-DT, NODAL, LOC100240735, LZTFL1,
NLRP6, PHYKPL, FRAT2, STX16, NUP42, BIRC2, PGM2, RPF2, AKAP8L, CLIC3, SNX22, GTF2IRD2, LOC100128593, SERTAD3, TEF, CHD5, CEP112, CBARP, MIR4326, CCND1, TET2, MLF1, SETD2, H2AC17, CACFD1,
GALT, BIRC6, GAR1, HOXC5, ITSN2, EIF3H, GATAD2A, TBCC, ARAF, DBF4, ITPKC, PTX3, ERBIN, EIF2A, MARVELD3, NPPC, SYN3, ART5, MYBL2, FPGT, LIN28A, SPTBN4, GNG3, SNX29, PTOV1,
LAMB1, CYP4F22, EXD1, MIR3189, EVI5L, CCDC13, RC3H2, ABCA15P, MCIDAS, MATK, HNRNPDL, MDH1, RNF19B, GMPR, KCNA4, FTX, RBL2, CLDND2, SNX25, KMT2E, MAP3K10, MGAT2, FBXO48, ADRM1, MOV10,
MLLT10, PDP1, MFSD2A, MSMP, COL15A1, STEAP4, SLC7A5, C1orf87, LAMA5, IZUMO1, CXorf58, COLEC12, MORN5, CLASRP, MON1A, CLN3, FZD1, SNCG, PTRH2, PAN2, ATG2A, SCARNA17, FSTL3, TMEM272, BNIP3,
RPS7, CABLES1, ABCE1, PUS7L, SURF6, POTEA, DNMT1, CA11, BAMBI, ATP5MC1, IFIT3, NIPAL2, MPV17, HSPE1-MOB4, C17orf107, NDUFAF3, CAGE1, CHURC1-FNTB, FMNL2, IFT20, MOB3B, RTN4, NFYA, MIR3651, STARD3NL,
GRAMD1A, FAM149A, ABHD3, SWT1, TACO1, HECTD2, EPM2AIP1, DNAJC15, DNAJB4, RIPK2, ENOSF1, PHF7, NOVA1, KIRREL2, OGFOD1, C6orf120, TAF6, OVCA2, KCNJ3, RFFL, INO80E, ITGB2, DIP2B, ARX, CENPO,
LMNB1, PMEPA1, PUF60, RNU12, PODNL1, NSUN2, GALNT10, MMAA, LINC00473, CHST13, RAD51, CFAP97D1, BPESC1, KIF1C, SSR2, POU2F1, KLF14, DEGS1, EXT1, B3GNT9, BACE1, IQCK, SGPP1, BMPR2, IGSF9,
RETREG3, MOCOS, KLHDC8B, KCTD19, MAEA, DDC, PHOX2A, CHRNA2, TLNRD1, FBXW7, LOC389765, BTBD7, SGMS2, THOC6, CFL1, SOCS5, MIR106B, KRAS, METTL3, RHOD, AKAP11, LINC03040, ATP10D, ITPKB, SRP54,
MPHOSPH6, ROM1, SLC24A3, GLRA3, ONECUT1, PIM1, CLEC3B, COMMD7, ADORA1, PDCD10, COL5A1, MIR3649, LOC374443, GPR39, MED22, DNPEP, PARD3, IL12RB2, JMJD7, CTSZ, BUB1, PNPLA8, PSMD10, PTPN4, MYH10,
TDRD7, NAPSA, OAZ1, NXNL1, ARHGEF2, RPF1, SLC35B1, GEMIN7, POLR3B, SEMA5B, ASXL1, ISOC2, CT55, SPDYC, LGALS3, DEPDC4, SNED1, SCRN1, BLOC1S5-TXNDC5, PCDH18, H2BC15, STK17B, MAZ, FRA10AC1, KCNQ1OT1,
SLC25A29, PPP1R16B, GAD2, PON2, NFATC3, FXYD7, LINC00324, MIR4489, RPS2P32, MIR4724, HCG4, GP1BB, IWS1, HEATR6, AMD1, KLF15, CISD2, PARD6G, HAUS1, RASA4, PSD2, PPP1CB, POLK, PSMG3, RNF216P1,
DSP, HSF4, SLC39A9, MESD, CBX3P2, GALC, CDKL1, LRTOMT, HSDL1, SHROOM1, API5, PHOSPHO2, COQ6, MSI1, CSNK1G3, FHIP1A, MAPK8IP3, QRICH1, PLAAT3, JMJD1C, SLC27A5, ARMH1, ELK3, SOD1, DOCK3,
EEF2KMT, RIMS2, CISD3, MROH6, ARHGDIB, FBXL4, ARHGAP21, IFNGR2, DYNLT3, AKAP12, CFAP45, PSRC1, PAEP, SUN1, FXN, ABHD5, MED26, SNAPIN, RIPOR1, RTL8A, BACH2, ASCL1, PUS7, MED21, FLYWCH1,
CYP2A13, IFNAR1, RPS24, C2orf81, MIPOL1, SMG9, ETFRF1, ELP6, PIK3R2, LOC146513, NUCLEOLIN, KIFC2, FIBCD1, ICAM3, POGLUT1, CCDC3, DHDH, BLOC1S6, HOOK2, TFEB, C2orf72, SLC9A8, SIAH1, CCDC121, ARHGAP42,
CLHC1, RNF34, EXOC6B, MEIOB, CABLES2, RGS16, RPL13A, ISCA2, NUP62CL, RNF40, LRRC42, NCAPH, CHMP1A, OSBPL7, CSNK1G1, SUPT4H1, RPL38, ATP2A1, CPSF7, MST1, POLD1, EPHA5, PRSS30P, DGKG, PGPEP1,
CUL3, CCND2, SLC39A14, LZTS2, SPOP, MMD, MSANTD3, MIR1471, CNOT9, NEU1, SRXN1, HSBP1, HGS, SIK1, MCF2L2, SLC16A13, ACTR3C, H2BC3, LILRA2, LYSMD4, RNU6ATAC, DENND5A, SNHG15, IL40, C2orf76,
KCNH6, MIR320A, SURF2, HOXA13, SPRED3, ELOVL6, MIR557, AP1B1, CHST14, BBS9, RPL3L, GGTA1P, PMAIP1, OSGIN2, KPNA4, HERC6, CDS1, STXBP1, CDK6, SLC26A8, SLF2, NHLRC1, RFXAP, RNF103-CHMP3, MIR196B,
LIME1, PSMA4, AHCYL2, MARK4, AKIP1, CEP85, NME3, SPC24, HBP1, TBC1D10C, MCM10, CSF2RB, ACBD7, SNCB, PRPF6, PAQR9, MCAM, DLX4, CTDSP2, AAAS, CGB7, BSX, LGMN, DHX8, PRMT8,
MCFD2, FASTK, DAGLB, CWC22, GHITM, ABHD8, OST4, SEPTIN5, PRICKLE3, LRSAM1, BCKDK, PAK2, PRKRA, ATP6V1G2, HEG1, LRCH1, RNF11, CERS6, PRDM5, SNN, DPF3, PABPC4, SNHG6, SLC9A3, PROSER3,
CARS2, PRAC2, MTO1, SRSF5, SBK3, RPL13AP17, S100A8, LRRC4B, PLVAP, AJUBA, RNF121, AMDHD2, NIN, SHLD2, RAD23A, MRPL20, FLI1, EHD2, NIPBL, TNFRSF10A-DT, RCAN1, PRELID3A, PAF1, GPR61, SMIM10L2A,
ESR2, MAP3K4, PIK3CG, MGMT, SOAT1, MIR3944, ODF2, GCOM1, MYL9, MAN2B2, LOC145783, MSH3, ARMC6, DDX39B, CHIC1, RFX2, GBGT1, RAB5IF, PROSER1, RAD54L2, ISYNA1, CTDSPL, PPL, QTGAL, RNF215,
MIR17, MIR2276, SLX9, PLK5, DNAJC14, ARAP1, NENF, FZD4, LSM7, CTF1, RNASEK, FIZ1, FYB2, CCDC122, EIF3E, SH3RF2, RELCH, ERCC6, MIR22, PDZK1, ATG9A, ITGA3, AP1AR, TCTA, GOLPH3,
DRG1, ZBED11, MCCC1, STKLD1, COLCA1, MIR4767, PTP4A2, KIAA2013, SNORD95, MIR212, LTAP1, FNBP1L, MIR24-2, TAF5, NUP153, PLD6, NTHL1, PCID2, SNRNP40, MRPL28, CDC20, MYD88, ARHGEF37, MITD1, GNPNAT1,
NR1H3, ANKRD6, BORCS5, CCDC102A, GPSM1, NAA35, SEH1L, SH2D4A, SRRD, IMMT, NFIL3, DIS3L, BORCS7, NPM1, MIMS2, TCERG1, ITM2B, PSKH1, SAC3D1, CHST10, APOL5, CCDC78, SLC9A3-OT1, LOC100507577, GNAI2,
MTNR1A, PDK2, RASSF1, OTUD1, TAFA3, CDC42EP5, ATCAY, RAD52, MARCHF8, BLK, ISM2, ANP32A, H3C10, H2BC9, FHIP1B, HS3ST3A1, CAPRIN2, PPAN-P2RY11, GSPT1, SNPH, STX6, MIR148B, RNF185, NFXL1, MIR3184,
IL21R, SREK1, RBM15, BCCIP, MBTPS1, ARL8A, RPSA, HIVEP1, DUSP3, CASTOR1, GPATCH11, RNPEP, MEIG1, GALNS, SSNA1, RIMKLB, CERS2, HPCAL1, MYB, KCNJ6, LOC344967, ABCA17P, CTBP1, ARID4A, EN2,
CNNM4, CEP170, ILF3, CRIPT, ORAI1, CDK5R2, C19orf47, SETDB1, MIR3918, SAMD4A, ACAD10, RPS6KA4, PGRMC2, LRPPRC, PANK1, PITPNM1, ATP1B3, NPAS4, EIF2B4, SLC4A2, SLC25A28, MIR663A, FOXO1, SDF2, AFMID,
ACSL1, PHGDH, CCDC97, MDGA1, ACE, PHF2, APEH, CAMTA2, GATA6, IDUA, SP100, MSANTD4, PNPLA6, AP1M1, LIMA1, LINC00515, IGSF8, INTS4, ATAD3B, ATAD2, RNF145, DBX1, PXMP2, LIMK1, AATF,
EPB41L2, METTL1, AP5M1, CREB3L4, NHSL3, CDK13, BTBD2, RAB1B, MELTF-AS1, OR4N2, MAPKAPK2, CHAMP1, CCR9, SFRP2, POC1A, CEND1, GRIN2A, DYNLT4, ATXN1, MAN2B1, RUMY2, CDK18, PALM, SLC16A11, CLCN6,
MEF2B, RPL29, DIS3, SAE1, MAN1B1, FCSK, MIR181C, CCDC152, ALKBH1, DDX10, PAX3, LDHAL6A, FAM241B, SYT3, ABCA5, PRKD2, SDAD1, PCDH7, KCTD5, LOC728392, DEPP1, ORMDL2, GUCA2B, MRPS24, RNF138P1,
ST7L, EIF4A1, ALDOC, CPLANE1, LRRK2, CDC42, RSRC2, IGF2BP2, CD52, PLEKHB2, HOMEZ, ABHD18, GALNT4, GCKR, CCDC74A, NUB1, TBCD, BCAS2, PDS5A, PRICKLE4, PLEKHG3, IGFBP4, PSMB2, PIGK, DET1,
BCL2, NCKIPSD, MIF4GD, GOPC, CHEK1, PPP6R3, ESPL1, CLK4, LRP4, EXTL1, PWWP2B, LOC100131347, CENPS, CGRRF1, BICRA, PTPN21, RANBP6, PCBD1, CCDC134, SIX6, PTPRVP, HIBCH, NUDT5, CCDC34, CD8A,
RHBDL3, CLN8, AFTPH, CCR1, ALDH9A1, RNF224, SALL1, POLR3D, FERRY3, GPR65, MCRIP1, ATP6V1H, SNORA37, IFFO2, MSTO1, ARHGAP24, LIN52, LONRF1, IL17RB, PLA2G15, DCPH1, DNAJC19, PLEKHG2, TACC2, MIR4309,
DNMT3A, RHOF, PCIF1, PIF1, APOBEC3G, TCEA1, MPPED2, HK2, SUCLG1, CLCC1, ATXN3, AARS1, PIR, CBX8, NDUFC1, LAD1, C11orf21, PTGS1, ARRDC1, LRRC75B, NSMF, PHF20, FAHD1, CYS1, EDN1,
FGFRL1, SLC6A8, EFNB1, CBX5, BAG5, SYAP1, GPATCH1, CCDC18, GAMT, ATP5F1C, RPL36A, RABEP1, SNX1, CHD2, CAND2, LRATD2, CD302, LOC100507053, KCNN4, TBL3, PGAP2, DVL1, SERBP1, MIR503, MRFAP1,
ASCC2, CCT2, EGFLAM, CORO1C, RFX4, C20orf203, MAML1, ATP6V1B2, EMG1, TAF13, QPCT, FYCO1, KDELR1, CLK1, TCAF1, DENND4A, SH2B1, RETN, RAD1, BHLHE40, SERINC5, COBL, SAR1B, LRPAP1, AFF1,
HMGXB4, EFNA2, TESMIN, FARSB, NUDT1, GPR180, ADGRE5, CERT1, SNORD46, ABHD17C, NEURL1, MTHFR, MORF4L2, DNAI7, SCRT2, CCDC85B, DNMBP, DNAAF9, SLAIN1, CENPBD1P, RCN2, MIR4741, S100A3, CDKL3, SAGE1,
GPR135, ALYREF, RPS3A, SSR4, GPI, SCARA3, LOC100132111, RTEL1-TNFRSF6B, PNISR, MRPL27, ERCC3, TAF9B, SNORA71D, FSTL1, SPEN-AS1, MPV17L2, MVB12A, NPC1L1, MIR4321, PAK1IP1, AFF2, AGFG1, LIMS1, HNRNPC, SAP30BP,
GPT2, CBX1, CSF2, ALPG, CORO7, ORAI3, H4C4, MIR132, DNAJC25, RAB6B, HS2ST1, CCDC167, IKZF4, B4GALT3, BCAT1, HSD11B1L, P3H3, CZIB, SERP1, EVC2, ARL4C, LOC642236, RPLP1, AKR1E2, MAP1LC3C,
SEPTIN8, GBX1, PPP2R5D, PLEKHF2, C9orf78, CLPB, SMIM10L2B, RHOT2, SNORD2, IPO8, HDAC2, DTWD2, SGPL1, ABCA11P, MCL1, DNAJB1, ALKBH5, MIR4497, POLR2J2, SYCP2, BACC1, PCYT1A, PRR25, MEX3C, LOC728613,
TBC1D2B, MATR3, GLE1, HEATR5A, GGT7, ANAPC4, SYNJ1, RWDD1, ATP8B3, MIR126, PPP2R5B, PTGDS, SUZ12, DNAJC17, PIGH, MYZAP, FZD7, LYNX1, PRR11, HFM1, FAR1, MIR345, NIT1, PCLO, PABPC1,
GLG1, TLE5, FKBP1A-SDCBP2, LPCAT3, TAF11, SLC6A20, RUNDC3B, DNAAF5, MYO1E, RNF181, SAMTOR, NECAB2, EXO5, NALF1, SLC46A1, SPAST, ERICH6, LENG1, GAS2, KAT2A, MTERF3, AK2, ALAS1, SNORD15A, HECW2,
RAD50, RCSD1, LDHC, NUP133, KDM2B, HIPK1, POM121C, CAD, IQGAP3, MIR4664, FBRSL1, THUMPD1, DERL1, BEND7, SLC2A11, NACA, MRFAP1L1, CHMP4A, HSPA1L, PEBP1, CIBAR2, C11orf91, ATP5PF, KHSRP, CDK20,
ADPGK, SNHG8, ERO1A, SPCS2, PIM2, NBEAL2, NME4, SPATC1L, STK32B, KLHL24, OXA1L, SLC17A9, RFK, ACTR1A, CTTN, DDTL, BNIPL, RALGPS2, OSBPL3, SLC41A1, NDC1, COXFA4L2, MASP1, LOC439994, IQGAP1
